Organism: Gallus gallus
Source: Gene Ontology annotations
Aspect: biological process
Evidence codes: IEA electronic annotation

Genes annotated directly (1):
- GLIS1 (GLIS family zinc finger 1): involved in, IEA

Further genes annotated to more specific terms (4):
TBX21, LOXL3, FZD7, JAK3

GO term: negative regulation of cell fate commitment
Any process that stops, prevents or reduces the frequency or rate of cell fate commitment. Cell fate commitment is the commitment of cells to specific cell fates and their capacity to differentiate into particular kinds of cells. Positional information is established through protein signals that emanate from a localized source within a cell (the initial one-cell zygote) or within a developmental field.
Identifier: GO:0010454
Parent terms: is a regulation of cell fate commitment; is a negative regulation of cell differentiation
Regulates: negatively regulates cell fate commitment
Child terms with annotated genes: negative regulation of cell fate specification (1); negative regulation of T-helper 17 cell lineage commitment (3)
